# LBH

Organism: Homo sapiens
Source: miEAA, NPInter mature

microRNAs (54):
- hsa-miR-708-3p
- hsa-miR-34a-3p
- hsa-miR-507
- hsa-miR-548n
- hsa-miR-3146
- hsa-miR-4275
- hsa-miR-935
- hsa-miR-3148
- hsa-miR-655-3p
- hsa-miR-362-3p
- hsa-miR-125a-3p
- hsa-miR-3120-3p
- hsa-miR-373-3p
- hsa-miR-1260b
- hsa-miR-28-3p
- hsa-miR-125b-1-3p
- hsa-miR-583
- hsa-miR-570-3p
- hsa-miR-27b-3p
- hsa-miR-1244
- hsa-miR-197-3p
- hsa-miR-103a-2-5p
- hsa-miR-1260a
- hsa-miR-329-3p
- hsa-miR-670-3p
- hsa-miR-377-3p
- hsa-miR-323b-3p
- hsa-miR-4270
- hsa-miR-128-3p
- hsa-miR-488-3p
- hsa-miR-301a-3p
- hsa-miR-539-5p
- hsa-miR-2114-3p
- hsa-miR-552-3p
- hsa-miR-466
- hsa-miR-3133
- hsa-miR-515-3p
- hsa-miR-640
- hsa-miR-449c-3p
- hsa-miR-7-2-3p
- hsa-miR-3184-5p
- hsa-miR-483-3p
- hsa-miR-557
- hsa-miR-3119
- hsa-miR-603
- hsa-miR-3139
- hsa-miR-1248
- hsa-miR-7-1-3p
- hsa-miR-616-3p
- hsa-miR-423-3p
- hsa-miR-629-3p
- hsa-miR-4319
- hsa-miR-27a-3p
- hsa-miR-1306-3p
